glycolytic process through fructose-6-phosphate
Gallus gallus, Gene Ontology annotations

The chemical reactions and pathways resulting in the breakdown of a monosaccharide into pyruvate, occurring through a fructose-6-phosphate intermediate, with the concomitant production of ATP and NADH.

Identifier: GO:0061615
Synonyms: glycolysis through fructose-6-phosphate
Parent terms: is a glycolytic process
Child terms with annotated genes: glycolytic process through glucose-6-phosphate (7)
Aspect: biological process
Evidence codes: IEA electronic annotation

Genes annotated directly (1):
- PFKM (phosphofructokinase, muscle): involved in, IEA

Further genes annotated to more specific terms (6):
- PFKL (phosphofructokinase, liver type)
- GAPDH (glyceraldehyde-3-phosphate dehydrogenase)
- TPI1 (triosephosphate isomerase 1)
- PFKP (phosphofructokinase, platelet)
- PGAM1 (phosphoglycerate mutase 1)
- PKLR (pyruvate kinase, liver and RBC)
